Gene list: PMC4867619-srep25497.nxml--Panel A Up-and-Down Regulated Genes
Species: Homo sapiens
Database: Enrichr library Rummagene signatures
Study: PMC4867619
Set type: gene sets mined from supplementary tables of open-access papers
Resource: https://rummagene.com/

Labelled up (46):
- AQP7 (aquaporin 7)
- AQP7B (aquaporin 7B)
- AQP7P3 (aquaporin 7 pseudogene 3)
- ARID5A (AT-rich interaction domain 5A)
- C1QTNF9 (C1q and TNF related 9)
- C1QTNF9B (C1q and TNF related 9B)
- CCNQ (cyclin Q)
- CD3E (CD3 epsilon subunit of T-cell receptor complex)
- CD40LG (CD40 ligand)
- CEACAM1 (CEA cell adhesion molecule 1)
- CEACAM5 (CEA cell adhesion molecule 5)
- CEACAM6 (CEA cell adhesion molecule 6)
- CEACAM7 (CEA cell adhesion molecule 7)
- CLK2 (CDC like kinase 2)
- CPEB1 (cytoplasmic polyadenylation element binding protein 1)
- FARS2 (phenylalanyl-tRNA synthetase 2, mitochondrial)
- GSTM2 (glutathione S-transferase mu 2)
- HP (haptoglobin)
- HPR (haptoglobin-related protein)
- IL18R1 (interleukin 18 receptor 1)
- LARP4 (La ribonucleoprotein 4)
- LCE1B (late cornified envelope 1B)
- LCE1C (late cornified envelope 1C)
- LCE1E (late cornified envelope 1E)
- LCE1F (late cornified envelope 1F)
- LEP (leptin)
- LONP2 (lon peptidase 2, peroxisomal)
- OAZ2 (ornithine decarboxylase antizyme 2)
- OSCAR (osteoclast associated Ig-like receptor)
- POLR1H (RNA polymerase I subunit H)
- PSG1 (pregnancy specific beta-1-glycoprotein 1)
- PSG3 (pregnancy specific beta-1-glycoprotein 3)
- PSG4 (pregnancy specific beta-1-glycoprotein 4)
- PSG6 (pregnancy specific beta-1-glycoprotein 6)
- PSG7 (pregnancy specific beta-1-glycoprotein 7)
- PSG8 (pregnancy specific beta-1-glycoprotein 8)
- PSG9 (pregnancy specific beta-1-glycoprotein 9)
- RPS9 (ribosomal protein S9)
- SLC25A44 (solute carrier family 25 member 44)
- SLC45A4 (solute carrier family 45 member 4)
- SMYD2 (SET and MYND domain containing 2)
- SYNJ2BP (synaptojanin 2 binding protein)
- TBC1D2B (TBC1 domain family member 2B)
- TBC1D8 (TBC1 domain family member 8)
- TRAPPC3 (trafficking protein particle complex subunit 3)
- TSTD2 (thiosulfate sulfurtransferase like domain containing 2)
